Compound: 148672-13-3
Species: Homo sapiens
Database: DSigDB
Evidence: ChEMBL activity

Targets (9):
- ATAD5 (ATPase family AAA domain containing 5): Potency 20587.8 nM
- CYP2C9 (cytochrome P450 family 2 subfamily C member 9): Potency 7943.3 nM; AC50 7943.28 nM
- THPO (thrombopoietin): Potency 10000.0 nM
- TP53 (tumor protein p53): Potency 19952.6 nM
- CYP2C19 (cytochrome P450 family 2 subfamily C member 19): Potency 12589.3 nM; AC50 12589.2 nM
- MTOR (mechanistic target of rapamycin kinase): Potency 5847.9 nM; Potency 16481.6 nM
- CBX1 (chromobox 1): Potency 31622.8 nM
- DRD1 (dopamine receptor D1): Potency 19952.6 nM
- MAPK1 (mitogen-activated protein kinase 1): Potency 12589.3 nM
